STING complex (GO:1990231)
Homo sapiens, miEAA, GO Annotations indirect mature

microRNAs (9):
- hsa-miR-24-3p
- hsa-miR-2467-5p
- hsa-miR-25-3p
- hsa-miR-3919
- hsa-miR-4756-3p
- hsa-miR-5093
- hsa-miR-6758-5p
- hsa-miR-6783-5p
- hsa-miR-6856-5p
